Organism: Drosophila melanogaster
Source: Gene Ontology annotations
Aspect: cellular component
Evidence codes: IBA biological aspect of ancestor; IPI physical interaction

Genes annotated directly (5):
- pnut (peanut): is active in, IBA | located in, IPI PMID:40171709
- Septin1: is active in, IBA | located in, IPI PMID:40171709
- Septin2: is active in, IBA | located in, IPI PMID:40171709
- Septin4: is active in, IBA
- Septin5: is active in, IBA

Complexes and other annotated entities (1):
- Septin1-Septin2-pnut complex: located in, IPI PMID:40171709

GO term: septin ring
A tight ring-shaped structure that forms in the division plane at the site of cytokinesis; composed of members of the conserved family of filament-forming proteins called septins as well as septin-associated proteins. This type of septin structure is observed at the bud neck of budding fungal cells, at the site of cell division in animal cells, at the junction between the mother cell and a pseudohyphal projection, and also within hyphae of filamentous fungi at sites where a septum will form.
Identifier: GO:0005940
Parent terms: is a septin cytoskeleton; part of cytoskeleton; part of cell cortex
